Organism: Homo sapiens
Source: Enrichr library Rummagene transcription factors
Set type: gene sets mined from supplementary tables of open-access papers
Resource: https://rummagene.com/

Genes (94):
POLR2C, ERCC3, SUMO1, CETN2, POLK, POLR2H, SUMO3, POLR2A, GPS1, MNAT1, GTF2H1, UVSSA, INO80B, AQR, USP45, POLR2J, UBB, COPS2, PRPF19, INO80D, UBC, GTF2H2C, COPS4, POLE3, TFPT,
GTF2H4, INO80E, COPS5, PIAS1, XPA, RBX1, MCRS1, YY1, POLR2D, NFRKB, INO80C, TCEA1, CUL4B, RAD23B, RUVBL1, POLR2I, ERCC8, GTF2H2, POLR2L, ERCC5, XAB2, USP7, POLE2, GTF2H5, POLD2,
ACTR8, ACTB, RNF111, POLR2J2, INO80, COPS3, RAD23A, UBA52, COPS6, POLE, POLR2K, ERCC6, COPS7A, HMGN1, PPIE, ISY1-RAB43, CCNH, DDB1, POLR2B, POLR2F, DDB2, ERCC2, POLR2E, GTF2H2C_2, ACTL6A,
SUMO2, POLE4, EP300, POLD3, XPC, COPS7B, ZNF830, COPS8, ISY1, ELL, ACTR5, PIAS3, CDK7, CHD1L, POLD1, POLD4, POLR2J3, GTF2H3, POLR2G

Set: PMC7932549-pone.0247837.s004.xlsx-NER-Unnamed 1 NR1H2
Study: PMC7932549
